neurodevelopmental disorder with spastic quadriplegia, optic atrophy, seizures, and structural brain anomalies
Homo sapiens, GenCC gene-disease validity submissions

Identifier: MONDO:0032849

Genes (1):
- SEC31A (SEC31 homolog A, COPII component): limited (autosomal recessive, Ambry Genetics); limited (unknown, Labcorp Genetics (formerly Invitae)) PMID:1318120 PMID:30464055; moderate (autosomal recessive, PanelApp Australia) PMID:30464055
